optic foramen
Mus musculus, Alliance of Genome Resources curated wild-type expression

Identifier: EMAPA:18716
Parent terms: part of viscerocranium
Aspect: anatomical structure

Genes expressed here (7):
- Thumpd3 (THUMP domain containing 3): (TS23, RNA in situ) PMID:21267068
- Tnfrsf19 (tumor necrosis factor receptor superfamily, member 19): (TS23, RNA in situ) PMID:21267068
- Vasn (vasorin): (TS23, RNA in situ) PMID:21267068
- Fap (fibroblast activation protein): (TS23, RNA in situ) PMID:21267068
- Tsc22d3 (TSC22 domain family, member 3): (TS23, RNA in situ) PMID:21267068
- Arfgap1 (ARF GTPase activating protein 1): (TS23, RNA in situ) PMID:21267068
- Odr4 (odr4 GPCR localization factor homolog): (TS23, RNA in situ) PMID:21267068
